# GUCUCCU

Organism: Mus musculus
Source: miEAA, miRBase Seed family mature

microRNAs (1):
mmu-miR-7037-3p
